# conditioned place preference

Organism: Sus scrofa
Source: Gene Ontology annotations
Aspect: biological process
Evidence codes: IEA electronic annotation

The associative learning process by which an animal learns and remembers an association between a neutral, unchanging environment and a putatively rewarding, internal state produced by a xenobiotic or drug.

Genes annotated directly (1):
- SLC1A1 (solute carrier family 1 member 1): involved in, IEA

Identifier: GO:1990708
Parent terms: is a associative learning
